Organism: Rattus norvegicus
Source: Alliance of Genome Resources disease annotations
Evidence codes: IEA electronic annotation

Associated genes (1):
- Cd163 (CD163 molecule): marker via orthology, IEA based on CD163 (Hsa)

Disease: Whipple disease
A chronic systemic infection by a gram-positive bacterium, Tropheryma whippelii, mainly affecting the SMALL INTESTINE but also the JOINTS; CARDIOVASCULAR SYSTEM; and the CENTRAL NERVOUS SYSTEM. The disease is characterized by fat deposits in the INTESTINAL MUCOSA and LYMPH NODES, malabsorption, DIARRHEA with fatty stools, MALNUTRITION, and ARTHRITIS.
Identifier: DOID:8476
Synonyms: intestinal lipodystrophy; Intestinal Lipophagic Granulomatosis; secondary non-tropical sprue; Whipple's disease
Parent terms: is a intestinal disease; is a actinomycosis; is a Malabsorption Syndromes
